heterotrimers
Homo sapiens, Harmonizome dataset GeneRIF Biological Term Annotations

Set type: biological term
Association: gene-biological term associations from literature-supported statements describing functions of genes
Measurement: association by literature curation

Genes (16):
MMP1, COL4A5, VDAC1, SERPINH1, RGS7, COL1A1, COL1A2, HFE, BCL2L1, LILRB2, HLA-B, RGS7BP, GNB5, COL4A2, TNFSF13, TNFSF13B
